Organism: Mus musculus
Source: Rat Genome Database Pathway Ontology annotations
Evidence codes: IEA electronic annotation; ISO sequence orthology; TAS traceable author statement

Genes annotated directly (31):
- Arr3 (arrestin 3, retinal): ISO PMID:21824527; ISO PMID:22074925
- Cimip3 (ciliary microtubule inner protein 3): ISO PMID:22074925
- Cnga1 (cyclic nucleotide gated channel alpha 1): IEA from KEGG; ISO PMID:12087135
- Cnga3 (cyclic nucleotide gated channel alpha 3): ISO PMID:12087135
- Cngb3 (cyclic nucleotide gated channel beta 3): TAS PMID:12087135
- Gnat1 (G protein subunit alpha transducin 1): IEA from KEGG; ISO PMID:22074925
- Gnat2 (G protein subunit alpha transducin 2): IEA from KEGG; ISO PMID:22074925
- Gnb1 (guanine nucleotide binding protein (G protein), beta 1): IEA from KEGG; ISO PMID:22074925
- Gnb3 (guanine nucleotide binding protein (G protein), beta 3): ISO PMID:22074925
- Gnb5 (guanine nucleotide binding protein (G protein), beta 5): ISO PMID:22074925
- Gngt1 (guanine nucleotide binding protein (G protein), gamma transducing activity polypeptide 1): IEA from KEGG; ISO PMID:22074925
- Gngt2 (guanine nucleotide binding protein (G protein), gamma transducing activity polypeptide 2): ISO PMID:22074925
- Grk1 (G protein-coupled receptor kinase 1): IEA from KEGG; ISO PMID:21903131
- Guca1a (guanylate cyclase activator 1a (retina)): IEA from KEGG; ISO PMID:22074925
- Guca1b (guanylate cyclase activator 1B): IEA from KEGG; ISO PMID:22074925
- Gucy2e (guanylate cyclase 2e): IEA from KEGG; ISO PMID:22074925
- Gucy2f (guanylate cyclase 2f): IEA from KEGG; ISO PMID:22074925
- Opn1mw (opsin 1 (cone pigments), medium-wave-sensitive (color blindness, deutan)): ISO PMID:21704730
- Opn1sw (opsin 1 (cone pigments), short-wave-sensitive (color blindness, tritan)): ISO PMID:21704730
- Pde6a (phosphodiesterase 6A, cGMP-specific, rod, alpha): IEA from KEGG; ISO PMID:15224133
- Pde6b (phosphodiesterase 6B, cGMP, rod receptor, beta polypeptide): IEA from KEGG; ISO PMID:15224133
- Pde6c (phosphodiesterase 6C, cGMP specific, cone, alpha prime): ISO PMID:15224133
- Pde6g (phosphodiesterase 6G, cGMP-specific, rod, gamma): IEA from KEGG; ISO PMID:15224133
- Pde6h (phosphodiesterase 6H, cGMP-specific, cone, gamma): ISO PMID:15224133
- Rcvrn (recoverin): IEA from KEGG; ISO PMID:22074925
- Rgs9 (regulator of G-protein signaling 9): IEA from KEGG; ISO PMID:22074925
- Rgs9bp (regulator of G-protein signalling 9 binding protein): ISO PMID:22074925
- Rho (rhodopsin): IEA from KEGG; ISO PMID:21704730
- Sag (S-antigen, retina and pineal gland (arrestin)): ISO PMID:21824527; ISO PMID:22074925
- Slc24a1 (solute carrier family 24 (sodium/potassium/calcium exchanger), member 1): IEA from KEGG; ISO PMID:18690016
- Slc24a2 (solute carrier family 24 (sodium/potassium/calcium exchanger), member 2): ISO PMID:18690016

Genes annotated directly: IEA from KEGG (11):
- Gnat3 (G protein subunit alpha transducin 3)
- Calm4 (calmodulin 4)
- Calml3 (calmodulin-like 3)
- Calm1 (calmodulin 1)
- Cngb1 (cyclic nucleotide gated channel beta 1)
- Calm3 (calmodulin 3)
- Gucy2d (guanylate cyclase 2d)
- Calm5 (calmodulin 5)
- Arrb1 (arrestin, beta 1)
- Arrb2 (arrestin, beta 2)
- Calm2 (calmodulin 2)

Pathway: visual phototransduction pathway
The signaling pathway initiated by light-induced isomerization of 11-cis retinal and subsequent activation of its photoreceptors in rods and cones.
Identifier: PW:0000962
Parent terms: is a photosignal transduction pathway; is a vitamin A and metabolites signaling pathway; is a sensory system signaling pathway; part of vitamin A homeostasis
Child terms with annotated genes: altered visual phototransduction pathway (8)
